# A-85380

Organism: Homo sapiens
Source: Probes & Drugs

Targets (15):
- CHRNA5 (cholinergic receptor nicotinic alpha 5 subunit): biochemical pActivity 9.97
- CHRNA1 (cholinergic receptor nicotinic alpha 1 subunit): biochemical pActivity 6.5
- CHRNA6 (cholinergic receptor nicotinic alpha 6 subunit): biochemical pActivity 9.97
- CHRNB2 (cholinergic receptor nicotinic beta 2 subunit): biochemical pActivity 9.97
- CHRNA2 (cholinergic receptor nicotinic alpha 2 subunit): biochemical pActivity 9.97
- CHRNB4 (cholinergic receptor nicotinic beta 4 subunit): biochemical pActivity 9.97
- CHRNG (cholinergic receptor nicotinic gamma subunit): biochemical pActivity 6.5
- CHRNA10 (cholinergic receptor nicotinic alpha 10 subunit): biochemical pActivity 9.97
- CHRNA7 (cholinergic receptor nicotinic alpha 7 subunit): biochemical pActivity 6.83; cellular pActivity 5.94
- CHRNA3 (cholinergic receptor nicotinic alpha 3 subunit): biochemical pActivity 9.97
- CHRND (cholinergic receptor nicotinic delta subunit): biochemical pActivity 6.5
- CHRNB3 (cholinergic receptor nicotinic beta 3 subunit): biochemical pActivity 9.97
- CHRNA4 (cholinergic receptor nicotinic alpha 4 subunit): biochemical pActivity 9.97
- CHRNB1 (cholinergic receptor nicotinic beta 1 subunit): biochemical pActivity 6.5
- CHRNA9 (cholinergic receptor nicotinic alpha 9 subunit): biochemical pActivity 9.97
